Organism: Xenopus tropicalis
Source: Gene Ontology annotations
Aspect: biological process
Evidence codes: IBA biological aspect of ancestor

Genes annotated directly (1):
- sack1d (scaffolding CK1 anchoring protein D): involved in, IBA

GO term: protein localization to mitotic spindle
A process in which a protein is transported to, or maintained in, a location within a mitotic spindle.
Identifier: GO:1902480
Synonyms: protein localisation in mitotic spindle; protein localisation to mitotic spindle; protein localization in mitotic spindle
Parent terms: is a protein localization to microtubule cytoskeleton
